# ferritin complex

Organism: Sus scrofa
Source: Gene Ontology annotations
Aspect: cellular component
Evidence codes: ISS sequence or structural similarity

A protein complex that binds iron and acts as a major iron storage system. There are three major subclasses of ferritins: the classical ferritins (Ftn), the heme-containing bacterioferritins (Bfr) and the DNA-binding proteins from starved cells (Dps). Ftn and Bfr are made of 24 subunits, whereas Dps are smaller with 12 subunits. Ftn is found in most kindoms, while Bfr and Dps are restricted to prokaryotes.

Genes annotated directly (1):
- FTL (ferritin light chain): part of, ISS

Identifier: GO:0070288
Parent terms: is a protein-containing complex
